Wilson disease
Homo sapiens, Enrichr library Rare Diseases GeneRIF Gene Lists

Set type: genes associated with a disease
Resource: https://www.ncbi.nlm.nih.gov/gene/about-generif

Genes (229):
A2M, ABCA1, ABCB5, ABCC9, ACVR1, ADAM17, ADAM33, ADCY5, ADIPOQ, AFF3, AGER, AKT2, ALK, ALMS1, APEX1, APOA1, APOE, APOL1, APP, ARMS2, ATOX1, ATP7A, ATP7B, ATR, BABAM1,
BACE1, BANF1, BCL2, BDNF, BMP2, BRAF, BRCA1, BRCA2, BRIP1, C3, C5, CASR, CCL2, CCND1, CCR6, CD2, CD247, CD28, CD40, CD44, CD58, CDKN1A, CDKN2A, CETP, CFH,
CFI, CHN2, CHRNA5, CIITA, CLU, CNTNAP2, COMMD1, COMT, CPS1, CR1, CRP, CST3, CTLA4, CTNNB1, CXCL10, CYP19A1, CYP21A2, CYP3A4, DBH, DLX5, DNMT3A, EGFR, EGLN1, ELANE, EMD,
EPHX1, ERBB2, ERCC6, ERG, ESR1, EZH2, F2RL1, F8, FADS1, FANCD2, FCGR3A, FCGR3B, FCRL3, FGB, FLG, FLT1, FTO, G6PD, GALNT2, GCKR, GIGYF2, GNAS, GSTCD, HFE, HK1,
HLA-A, HLA-B, HLA-C, HLA-DQA1, HLA-DRB1, HLA-DRB5, HMGCR, HNF1A, HRAS, HSPB1, HTR4, ICAM1, IDH1, IGF1, IGF2, IKBKB, IL10, IL18, IL1B, IL1RN, IL2, IL21, IL27, IL2RA, IL6,
IL6R, INS, INSR, IRAK4, JAK2, KCNK9, KCNQ1, KIF6, KIR2DL1, KIT, KLF12, KRAS, KRT16, LDLR, LIPC, LOXL1, LPA, LPL, LRP5, LRRK2, LTA, MADD, MAL, MAP3K7, MAPKAPK2,
MAPT, MDM2, MDM4, MECP2, MET, MGAT1, MMP2, MMP9, MPO, MSH6, MTHFR, NANOG, NFKB1, NFKBIA, NOD2, NOS2, NOTCH4, NPC1L1, NRAS, PACRG, PADI4, PARK7, PCSK9, PDXK, PIK3CA,
PKHD1, PLAT, PPARG, PRDM1, PRKN, PROX1, PSEN2, PTEN, PTGS2, PTPN2, PTPN22, PTPRC, REL, RELA, S100A9, SCARB1, SERPINA1, SERPINE1, SHANK3, SLC16A11, SLC22A4, SLC6A4, SLPI, SMOX, STAT1,
STAT3, STAT4, TAB1, TAGAP, TARDBP, TCF7L2, TERT, TET2, TGFB1, THSD4, TIMP1, TIMP3, TLR4, TMPRSS2, TNF, TNFAIP3, TNFRSF11B, TNFRSF1B, TNS1, TOMM40, TP53, TRAF1, TTN, UGT2B17, VDR,
VEGFA, VWF, WLS, ZEB2
